Organism: Mus musculus
Source: Gene Ontology annotations
Aspect: biological process
Evidence codes: IBA biological aspect of ancestor; IDA direct assay; IEA electronic annotation; IGI genetic interaction; IMP mutant phenotype; ISO sequence orthology; ISS sequence or structural similarity

Genes annotated directly (17):
- Gbe1 (1,4-alpha-glucan branching enzyme 1): involved in, IMP PMID:21075835; IMP PMID:21856731; IMP PMID:31042462; IEA; 3 more
- Per2 (period circadian clock 2): involved in, IMP PMID:20159955
- Acadm (acyl-Coenzyme A dehydrogenase, medium chain): involved in, IMP PMID:18459129
- Gyg1 (glycogenin 1): involved in, IMP PMID:33219378; ISS; IBA; IEA; 1 more
- Pgm1 (phosphoglucomutase 1): involved in, ISO PMID:28882528
- Akt1 (Akt serine/threonine kinase 1): involved in, ISO
- Nhlrc1 (NHL repeat containing 1): acts upstream of or within, IGI with Epm2a PMID:28536304 | involved in, IMP PMID:20538597; IMP PMID:31042462; IEA
- Ugp2 (UDP-glucose pyrophosphorylase 2): involved in, IMP PMID:32286295; IEA; ISO; ISO PMID:34330832
- Pgm2 (phosphoglucomutase 2): involved in, IGI with Slc39a7 PMID:24265765
- Gys1: acts upstream of or within, IMP PMID:15282316 | involved in, IMP PMID:17118331; IMP PMID:20300197; IDA PMID:21356517; IMP PMID:33219378; 3 more
- Gys2: involved in, IMP PMID:28483921; IMP PMID:31553910; IEA; ISS; 2 more
- Ptges3 (prostaglandin E synthase 3): acts upstream of or within, IMP (occurs in liver) PMID:17438133
- Ppp1r3c (protein phosphatase 1, regulatory subunit 3C): acts upstream of or within, IMP PMID:10683377 | involved in, IDA PMID:9045612
- Epm2a (epilepsy, progressive myoclonic epilepsy, type 2 gene alpha): acts upstream of or within, IGI with Nhlrc1 PMID:28536304; IMP PMID:28536304 | involved in, IMP PMID:17118331; IDA PMID:18040046; IMP PMID:31042462; IEA
- Nr1d1 (nuclear receptor subfamily 1, group D, member 1): involved in, IMP PMID:20159955
- Gck (glucokinase): involved in, ISO
- Agl (amylo-1,6-glucosidase, 4-alpha-glucanotransferase): involved in, IEA

GO term: glycogen biosynthetic process
The chemical reactions and pathways resulting in the formation of glycogen, a polydisperse, highly branched glucan composed of chains of D-glucose residues.
Identifier: GO:0005978
Synonyms: glycogen anabolism; glycogen biosynthesis; glycogen formation; glycogen synthesis
Parent terms: is a glycogen metabolic process; is a glucan biosynthetic process
